# protein localization to chromosome

Organism: Rattus norvegicus
Source: Gene Ontology annotations
Aspect: biological process
Evidence codes: IEA electronic annotation; ISO sequence orthology; ISS sequence or structural similarity

Any process in which a protein is transported to, or maintained at, a specific location on a chromosome.

Genes annotated directly (3):
- G2e3 (G2/M-phase specific E3 ubiquitin protein ligase): involved in, IEA; ISO
- Rpa1 (replication protein A1): involved in, ISO
- Rpa2 (replication protein A2): involved in, ISS; ISO

Genes annotated directly: acts upstream of or within, ISO (4):
Spo11, Stag3, Tex15, Ttk

Further genes annotated to more specific terms (100):
Slf1, Terf2, H2ac18, Aurkb, H2ac1, Sirt6, H2ac21, Hist1h2af, Ercc6, Mms22l, Aplf, Hist1h2ah, Mtbp, Wapl, Jarid2, Lef1, Spdl1, Mdc1, Xrcc4, Parp1, Tinf2, Hist1h2ai, Hist2h2aa2, Htatsf1, Bub3,
Brme1, Atr, Rcc2, Ankrd66, Smc5, H2ac10, Esr1, Atrx, Hist1h2an, Cenpa, hist1h2ail2, Zmynd8, Champ1, Iffo1, Daxx, Zwilch, Esco2, Kntc1, Ezh2, Prdm16, Acd, Chmp7, LOC100910554, Rb1, Ints6,
Slf2, Hist1h2al1, H2ac4, Mcm9, Hltf, Spin1, H2ac12, Tnks2, Ctcf, Rad17, Tnrc18, Brd3, Tonsl, Nbn, Brd2, Mis18a, Mcm8, H2aj, Pinx1, Plk1, Cyren, Rad21, Carm1, Zw10, Bod1,
Cbx5, H2ac20, Tp53bp1, Hist1h2ac, H2ac23, Pphln1-ps1, Haspin, Ints8, Pphln1, Ik, Cdk1, Tasor, Parp3, Fam47e, Tpp1, H2ac25, H2ax, Bub1b, Xrcc5, Rhno1, Tnks, Mrnip, Uhrf1, Knl1, Topbp1

Identifier: GO:0034502
Synonyms: protein localisation to chromosome
Parent terms: is a protein localization to organelle
Child terms with annotated genes: protein localization to chromosome, telomeric region (11); protein localization to chromatin (34); protein localization to chromosome, centromeric region (22); protein localization to condensed chromosome (14); protein localization to site of double-strand break (36)
